microRNA set: UGUCUGU
Species: Rattus norvegicus
Database: miEAA, miRBase Seed family mature

microRNAs (1):
rno-miR-632
